# developmental and epileptic encephalopathy, 47

Organism: Homo sapiens
Source: GenCC gene-disease validity submissions

Genes (1):
- FGF12 (fibroblast growth factor 12): moderate (autosomal dominant, Ambry Genetics); strong (autosomal dominant, Labcorp Genetics (formerly Invitae)) PMID:27164707 PMID:27830185; definitive (autosomal dominant, G2P) PMID:27164707 PMID:27830185; strong (autosomal dominant, PanelApp Australia) PMID:27164707 PMID:27830185

Identifier: MONDO:0014949
